# telencephalon hypoplasia

Organism: Mus musculus (genes given as human orthologs)
Source: Harmonizome dataset MPO Gene-Phenotype Associations
Set type: phenotype
Association: gene-phenotype associations from phenotyping studies of knockout mice
Measurement: association by various assays depending on phenotype

underdevelopment or reduced size, usually due to a reduced number of cells, in of the enlarged anteriolateral part of the brain; consists of the paired cerebral hemispheres and olfactory bulbs, the basal ganglia and the connecting structures (Mammalian Phenotype Ontology, MP_0000785)

Genes (8):
- ID4 (inhibitor of DNA binding 4)
- INTU (inturned planar cell polarity protein)
- MDM4 (MDM4 regulator of p53)
- LIAS (lipoic acid synthetase)
- MYCN (MYCN proto-oncogene, bHLH transcription factor)
- B9D1 (B9 domain containing 1)
- DMRTA2 (DMRT like family A2)
- PAX6 (paired box 6)

Link: http://www.informatics.jax.org/searches/Phat.cgi?id=MP:0000785
